Organism: Homo sapiens
Source: Human Protein Atlas

Genes (490):
AARS2, ABCB10, ABHD1, ABT1, ACP4, ACSM2B, ACTN3, ADM2, ADM5, AFAP1L2, AJM1, AMH, AMIGO3, AMY2B, ANKRD49, ANKS4B, APBA2, APOBEC3H, AQP8, ARHGAP29, ARHGEF39, ARID1B, ARSJ, ART1, ASB8,
ATAD5, ATG4D, ATRIP, AVIL, AXIN1, BAHCC1, BBC3, BCL9L, BCLAF3, BCORL1, BEND3, BIK, BIVM, BNIPL, BRD1, BRICD5, BRPF1, BTBD18, C10orf95, C11orf42, C11orf91, C15orf61, C15orf62, C16orf90, C17orf113,
C19orf67, C1orf146, C22orf31, CACNB4, CAMK4, CAMKK2, CAPN10, CAPN15, CARNMT1, CATSPERQ, CATSPERZ, CBFA2T3, CBR3, CCDC120, CCDC61, CCDC85C, CCL27, CCNG2, CD160, CDC25B, CDK13, CEACAM1, CELF1, CELSR3, CENPM,
CERS3, CFP, CHAD, CHRNA10, CHRNE, CHRNG, CIART, CLDN6, CLEC18C, CNKSR1, CNNM4, COL17A1, CPLX3, CPSF6, CRAMP1, CREBBP, CRHR1, CRIP3, CRLF3, CTC1, CTRB1, CXXC1, CYP2D6, DAB2IP, DBP,
DDX24, DEGS2, DENND4C, DGAT1, DGCR8, DLK2, DNAJC17, DOP1B, DPH1, DUSP28, DUSP5, ECHDC2, EGR1, EGR4, ELL, ELMO2, ELP4, ENSG00000131152, ENSG00000258691, ENSG00000261793, ENSG00000266953, ENSG00000267360, ENSG00000279073, ENSG00000284773, ENSG00000285868,
ENTPD8, EPB41, EPHA6, ERFE, ERVFRD-1, ESS2, ETV1, EXOG, F2, FAAP100, FAM180B, FAM229A, FANCD2OS, FBRSL1, FBXL22, FBXO17, FBXO27, FEM1A, FGFR4, FIGNL2, FOSB, FOSL1, FOXJ2, FOXP3, FUT2,
GCNT1, GFRAL, GID4, GIGYF1, GJB3, GJC1, GMEB1, GNA11, GNG13, GNMT, GNRH2, GOLGA8A, GOSR2, GP1BA, GPBAR1, GPHA2, GPR158, GPSM1, GRK7, GRM1, GTF2F1, GZMM, H3C14, HAL, HAS3,
HAUS8, HEATR4, HES7, HIPK4, HNRNPH1, HPX, HSD3B7, HSFX4, IGDCC3, IGSF9B, INCENP, INPP5A, INSL3, IQCN, ISG20L2, ISY1, JARID2, KAT6B, KCNJ12, KDF1, KDM2A, KDM4B, KDM5C, KDM6B, KDM8,
KHDC1L, KIF20B, KLF11, KLHDC4, KLHL10, KLHL22, KLHL3, KPTN, KRTAP5-1, LAMC2, LAMP3, LAT, LATS1, LITAFD, LMNTD2, LRRC14, LRRC26, LRRC37B, LRRC3B, LSM14B, LY6G5C, LYZL6, MAJIN, MALT1, MAML1,
MAMSTR, MAP3K12, MAPKBP1, MARCHF7, MARCHF9, MBD3, MED13L, MEX3B, MICAL3, MID1, MIEF2, MMP23B, MPZL3, MRGPRD, MST1, MTCL2, MXD4, MYBPC3, MYL11, NAB2, NANOG, NBPF3, NBPF8, NBPF9, NCK2,
NDST2, NEB, NEIL1, NEU1, NEURL2, NME6, NMT2, NODAL, NR4A1, NRG2, NRXN2, NT5C3B, NUDT13, NUDT17, NUTM1, OCM, OGG1, P2RY11, PABPN1L, PANO1, PARP16, PCDHGA1, PCDHGA11, PCDHGA4, PCDHGA5,
PCDHGA6, PCDHGA7, PCDHGA8, PCDHGA9, PCDHGB2, PCDHGB3, PCDHGB7, PCGF3, PDE4DIP, PDK2, PGLYRP1, PHC1, PINX1, PLCL2, PLEK2, PLEKHG5, PLEKHM1, PLEKHO1, PLGLB2, PLK5, PLN, PMEL, POLE, POLR2H, POLR2J3-UPK3BL2,
POLR3C, POP1, POU2F1, PPFIA1, PPIAL4H, PPP2R2D, PRAG1, PRKRIP1, PRSS53, PSG2, PSG4, PSG5, PSG6, PSG7, PSG9, PSPN, PTPN4, RAB43, RANBP10, RARG, RASL11A, RBFA, RBM10, RBM14-RBM4, RBM15,
RDH5, REC114, RESF1, RFX1, RNF103-CHMP3, RNF112, RNF115, RNF212, ROR1, RPS6KA4, RPS6KA5, RXFP4, SAMD10, SARM1, SAXO3, SBK1, SCGB1C1, SEBOX, SEMA6C, SERPINE3, SETD1B, SETD5, SIGLEC15, SIN3A, SKI,
SLC10A1, SLC22A12, SLC22A7, SLC24A1, SLC25A27, SLC25A34, SLC39A5, SLC46A2, SLMAP, SLX4, SMAD4, SMARCA2, SMG1, SMIM47, SNCAIP, SOCS7, SORD, SPACA5, SPMIP1, SPON2, SPRYD4, SRRD, SRRM5, SSX1, ST3GAL2,
STK11, SYCP3, TAF4, TBC1D31, TBCE, TDRD6, TEDDM1, TEX38, TFAP2E, TFR2, TIGD5, TLNRD1, TLR9, TMCC1, TMEM151B, TMEM184A, TMEM200B, TMEM217, TMEM240, TMEM89, TMPRSS15, TNFRSF4, TNK1, TNRC18, TNXB,
TPRX1, TRABD, TRDC, TRIM11, TRIM17, TRIM74, TRIM9, TRRAP, TSPAN11, TSSK3, TSSK4, TUBA3D, TUBA8, TYSND1, UBE2D4, UBN1, UBTF, UIMC1, UPB1, USHBP1, USP49, UTF1, VARS2, VCF1, VIL1,
VIT, VPS53, VTN, VWC2, WDR24, WDR5, WDR88, WFDC1, WFIKKN1, WNT8B, WSCD2, XRCC1, XYLT2, ZBED4, ZBTB32, ZCCHC14, ZDHHC16, ZFHX2, ZFYVE28, ZIC3, ZIK1, ZKSCAN7, ZNF114, ZNF154, ZNF177,
ZNF205, ZNF213, ZNF282, ZNF296, ZNF30, ZNF324, ZNF329, ZNF335, ZNF337, ZNF343, ZNF346, ZNF419, ZNF445, ZNF446, ZNF491, ZNF548, ZNF549, ZNF551, ZNF574, ZNF586, ZNF589, ZNF593OS, ZNF596, ZNF653, ZNF732,
ZNF764, ZNF774, ZNF782, ZNF784, ZNF786, ZNF792, ZNF793, ZNF8, ZNF814, ZNF827, ZNF841, ZNF843, ZNF850, ZNF91, ZSCAN25

Gene class: Brain expression cluster 15: Non-specific - Transcription
